Organism: Homo sapiens
Source: Harmonizome dataset Reactome Pathways 2014
Set type: pathway

Genes (47):
IL6, INPP5D, PTPN11, CSF2RB, IL5RA, CSF2, RAF1, PIK3R1, YWHAB, PTK2B, JAK1, INPPL1, STAT5A, JAK3, MAP2K2, GRB2, IL2RG, MAP2K1, SYK, SHC1, IL5, PIK3R3, JAK2, IL2, LCK,
PIK3CD, STAT5B, NRAS, MAPK1, TYK2, IL3, MAPK3, PTPN6, HRAS, PIK3CB, IL3RA, SOS1, PIK3CA, IL6R, KRAS, PIK3R2, CSF2RA, CDK1, GAB2, IL2RA, IL2RB, IL6ST

Gene set: Interleukin-2 signaling
Link: http://www.reactome.org/PathwayBrowser/#/R-HSA-451927
